Organism: Homo sapiens
Source: miEAA, NPInter mature

microRNAs (4):
hsa-miR-217-5p, hsa-miR-365a-3p, hsa-miR-365b-3p, hsa-miR-874-3p

microRNA set: CYTH2
